SYTL2 (Homo sapiens): relations recorded in MSigDB transcription factor motif sets

SYTL2 has its expression controlled by ATP12A; CDX2; EBF2; FOXD3; FOXJ1; FOXO4; GATA1; LEF1; MEF2A; MEIS1; MSX1; MYOD1; NF1; NHLH1; NKX2-1; NR1H4; PAX4; PAX5; PITX2; PRRX2; REPIN1; SOX9; SREBF1; STAT5A; TBP.
SYTL2 has its expression controlled by TCF12; TCF3; TCF4; TEAD1; TFAP4; UBP1; ZNF384.